microRNA set: Highly expressed in Ectoderm precursor derived
Species: Mus musculus
Database: miEAA, Cellular miRNAome Highly expressed mature

microRNAs (8):
mmu-miR-191-5p, mmu-miR-26a-5p, mmu-miR-302a-5p, mmu-miR-302b-3p, mmu-miR-30a-5p, mmu-miR-423-5p, mmu-miR-92a-3p, mmu-miR-92b-3p
